Organism: Mus musculus (genes given as human orthologs)
Source: Harmonizome dataset MPO Gene-Phenotype Associations
Set type: phenotype
Association: gene-phenotype associations from phenotyping studies of knockout mice
Measurement: association by various assays depending on phenotype

Genes (9):
- SLC12A6 (solute carrier family 12 member 6)
- SLC32A1 (solute carrier family 32 member 1)
- SLC6A5 (solute carrier family 6 member 5)
- ASPA (aspartoacylase)
- CLCN1 (chloride voltage-gated channel 1)
- WNT1 (Wnt family member 1)
- GLRB (glycine receptor beta)
- GLRA1 (glycine receptor alpha 1)
- DSCAM (DS cell adhesion molecule)

Gene set: muscle hypertonia
Link: http://www.informatics.jax.org/searches/Phat.cgi?id=MP:0004143
